regulation of cell-substrate junction organization (GO:0150116)
Homo sapiens, miEAA, GO Annotations indirect mature

microRNAs (2):
hsa-miR-16-5p, hsa-miR-615-3p
